Organism: Homo sapiens
Source: DisGeNET, all sources
Class: Neoplastic Process

Score 0.3 or more (616):
AR CTNNB1 IGF1 NKX3-1 PTEN BRCA2 CCND1 MSMB SRD5A1 TGFBR2 APC RXRA EGFR KRAS AKT1 KLK3 BCL2 BRCA1 CAV1 CDH1 CDKN1B CLU KLF6 EGF EGR1
ERBB2 ERG ESR2 EZH2 FOLH1 GSTP1 HIF1A IGFBP3 IL6 CXCL8 MMP9 MYC PTGS2 RNASEL CXCL12 SRD5A2 STAT3 TGFB1 TMPRSS2 TP53 VDR VEGFA ZBED1 AMACR ELAC2
ETV1 PTHLH CDKN1A ESR1 PIK3CA TERT PSCA HOXB13 CYP1A1 HPN MME MSR1 PIK3CB SOD2 UGT2B17 TNFSF10 GDF15 CHEK2 CYP1B1 GRPR GSTM1 ITGB3 KLK2 MXI1 PIK3CD
PLAU BAD CYP17A1 ERBB3 FOXO1 MET NOS3 VIM EAF2 PARP1 BIRC5 CALCA CYP19A1 FGF2 GSK3B GSTT1 ICAM1 MIF MTHFR ST14 SPOP SIRT1 EHF NAT2 ANXA1
ZFHX3 BGLAP BMP7 CYP3A5 ETV4 FGFR4 FHIT FOXA1 LEP MDM2 SERPINF1 PIK3R1 PLAUR MAPK3 RLN2 HNF1B UGT2B15 ADAM9 NDRG1 KLK5 SLC39A1 DAB2IP IL27 MIR21 NAT1
ALOX5 ATM BAX BRAF CCND2 CYP3A4 NQO1 LPAR1 ETV5 GCNT1 IGF2R IGFBP7 IL2 IRS1 JAK1 STMN1 MLH1 MT2A MUC4 SERPINE1 PODXL PON1 PPP2R2A RB1 SELENOP
SLC22A3 SOX2 SPINK1 TGFA TIMP4 TLR4 TPD52 UMPS EZR VIP XRCC1 EIF3H TNFRSF10A NRP1 CYP7B1 ABCC4 TLR6 VAV3 AGR2 LZTS1 PAK6 PALB2 CREB3L4 ABR ADRB2
AHR ARG2 ATF3 ATR AZGP1 B2M BMPR1B BNIP3 DDR1 CALR CASP9 CD9 CDH13 CLDN7 CREBBP CST6 CYP2C19 DAG1 ACE GADD45A DNMT1 DNMT3B ERCC2 ERF FGF10
GHR GJA1 NR3C1 GSTA1 HNRNPH1 HRAS HSD3B1 HSD3B2 ID3 IL1RN IL10 IL16 IL18 INS ITPR1 JUP LAMC1 LPL LRP2 MAP3K1 MPO MSH3 NGFR OGG1 PAWR
PDHA1 PML PPARA PRKACB PRKCZ EIF2AK2 PRNP CX3CL1 SLC5A5 SPOCK1 SULT1E1 SULT1A1 PRDX2 TMF1 TPT1 HSP90B1 TYMS ZBTB16 NCOA3 UXT PPFIBP2 USO1 AKR1C3 NCOA1 ALDH1A2
CPNE3 BCAR1 GREB1 MED12 NCOA2 CTCF ADAM28 IL24 BRD4 SSBP2 TMEFF2 GNMT EFEMP2 DCXR POLK PDP1 IL17RD TET2 ADI1 PARD3 CYP3A43 STEAP4 PCDH11Y IL17RC RFX6
MIR106A KLKP1 SCHLAP1 SERPINA3 ABO ACHE ALAD ALOX12B ANXA3 ANXA4 AOX1 APEX1 FASLG ATP7B ZFP36L2 CAPNS1 CAV2 RUNX1 CBR1 CCNH CDC27 CDH12 CENPF CHD1 CHD3
TPP1 CNN3 COL5A1 COL15A1 COMT SLC31A1 CLDN3 CRYAB CSRP1 CST1 CTBP2 CTSB CTSD CYP2A6 CYP2C18 CYP2E1 CYP11B2 DEFB1 DNASE1L2 EHHADH EMP1 EMP3 EPHX1 ETV3 EWSR1
ACSL4 FBLN1 FOXC1 GALNT3 GGT1 GNG5 GOLGA4 GPX3 GRB7 PDIA3 GSTM3 HBG1 HBG2 HMGB2 HMOX1 FOXA3 HOXB9 HOXD3 HPGD HSD17B1 HSD17B3 HSPA1A HSP90AB1 IDH1 IGFBP6
IL6ST JAK2 LAMB2 LDHB LIFR EPCAM M6PR MBD1 MC2R KMT2A MMP13 MTAP MYCL NAGLU NBN NFE2L2 NFIC CNOT3 NPPA NPR3 NUCB2 P4HB PAX6 PCDH8 PDE4D
SLC26A4 PDZK1 PENK PGAM2 SERPINB10 PIK3R2 PITX3 PMS1 PRRX1 PPL PPP3CA PRKDC DNAJC3 PRSS8 PTPRC PTPRK PVR NECTIN2 RAD23B RAG1 ARID4A RNASE4 ROBO1 ROBO2 RPL10
RPL11 RPL12 RPN2 RPS19 RRAS VPS52 ACSM3 ITSN1 SHBG SLC4A2 SLC7A1 SLC12A2 SMARCA1 SSR2 SSX2 AURKA SULT2B1 SULT2A1 SURF4 MAP3K7 TAP1 TBXAS1 TBX3 TCN2 TCP1
TERC TLR5 TMOD1 TMSB4X TOP2A TPBG TPD52L1 TRAF1 TST U2AF1 UCP3 UCK2 KDM6A VCP WNT10B XPO1 ZIC2 ZFAND5 BRPF1 USP7 ARHGEF5 KAT6A KMT2D AAAS ARID1A
BAP1 H2BC8 H4C8 MAD1L1 CUL3 NDST2 BCAS1 DEGS1 EIF3A B4GALT4 MBTPS1 MATN4 CREG1 MBD2 CLDN9 ZMYM3 GRHPR GSTO1 ONECUT2 LITAF EI24 NCOR1 HERPUD1 KEAP1 SETDB1
REC8 HDAC6 TOM1L1 PDZK1IP1 PATJ CDK2AP2 SPON2 OLFM1 MYBBP1A FBLN5 TXNRD2 IVNS1ABP CAMKK2 CELF2 STARD10 WASF3 PGRMC1 RALBP1 KDELR1 STARD3 CBX1 SERINC3 ERP29 SPINK5 ADAMTS8
BAZ2A PKP3 AKAP13 LMTK2 DHX30 SPEN ZNF292 ERP44 FAF2 ARL6IP1 JMJD6 PDS5A RPRD2 MGA EHBP1 JADE2 AHCYL2 SF3B1 SDF2L1 CIZ1 CLIC4 SENP6 ZBTB20 PHGDH LCE2B
PLEK2 TJP3 TNFRSF21 DHDH KLF15 SETD2 THYN1 PSMC3IP NOX3 COL5A3 ITSN2 CRYL1 RLIM IRAK4 PIGP WAC ZBTB7A PTRH2 RASD1 CDK12 LRP1B RAB4B WNT4 HAO1 DNAJC10
CCHCR1 TRPM4 SAMD9 RNF43 CASZ1 NOL8 RNF31 APPL2 ATAD3A RFK TBC1D2 STAB2 NAGK CHD7 RNF130 DCAF6 SELENOS ASH1L DIABLO TCEAL7 SMARCAD1 NIPAL3 USP28 KMT2C ENPP5
ALOXE3 LDAH ABCG5 SIL1 NDST4 HMGN5 EPS8L3 TBL1XR1 MYH14 GSTCD CD276 CLPTM1L TXNDC5 GUCD1 CHD6 ACRBP ZNF160 MACIR INTS4 FBXO44 CHST14 TIRAP FOXP4 ANTXR2 PAQR4
SPATA18 NCOA7 ASZ1 TAF1L SESN3 PYHIN1 IGSF5 ARID2 UNC13D JAZF1 NEAT1 TTC9C RGMB GSTK1 SP5 PCAT1

Score 0.1 to 0.3 (18):
MMP7, ACP3, THBS1, PDGFRB, TP63, FGFR2, MRE11, STX4, DPT, MMP2, PLAG1, PROS1, CXCR4, TNFRSF25, NPEPPS, KLK4, TRAM1, PSAT1

Score below 0.1, mostly text-mined (1088):
FASN, HGF, PIM1, PCA3, CD82, NFKB1, RUNX2, CD44, ABCB1, PIK3CG, PPARG, PSAP, ANXA2, CDKN2A, ENG, F2R, ID1, MAPK1, SKP2, SPP1, STAT5A, TNF, PTOV1, RHOA, CHGA,
CYP27B1, MTOR, HSPB1, ITGAV, ITGB1, MUC1, PLK1, PRKD1, CFLAR, YAP1, SPDEF, TRPM8, OR51E2, SLC45A3, ALOX12, FAS, BCL2L1, BMP2, BSG, KLF5, ATN1, E2F1, EEF1A1, ETS1, FGF8,
FHL2, FOXO3, FLT4, HSPB2, HSP90AA1, IGF2, JUN, LGALS3, MKI67, MMP14, NOTCH1, SERPINB5, POU5F1, PTK6, RARB, CCL2, SMARCA4, VEGFC, MTA1, ADIPOQ, RASSF1, KLK14, PMEPA1, ADM, AGER,
ALOX15B, ANXA7, BMI1, BMP4, BMP6, CDK1, CDK2, VCAN, CTBP1, EIF4EBP1, ENO1, EPAS1, EPHB2, EPHB4, F2RL1, PTK2B, FGFR3, SFN, HSPA5, HSPG2, IFNG, IGFBP2, IGFBP4, IL4, ITGAM,
LIMK1, SMAD4, MMP1, MSH2, NGF, NPY, NPM1, ODC1, TNFRSF11B, PHB1, PIN1, MAPK8, PRL, PTK2, PTN, RAC1, SHC1, SIAH2, SIM2, SNAI2, SOX9, STAT5B, TIMP3, TLR1, TWIST1,
WNT5A, NCOA4, TNFSF11, HSPB3, KDM4A, DLEC1, CRISP3, DLC1, CIB1, CXCR6, KLK11, SEC14L2, STEAP1, HPGDS, ANO7, FOXP3, GOLM1, GDE1, WWOX, IL17D, WDR77, TLR10, PCAT4, STEAP2, POU5F1P3,
POU5F1P4, ADCYAP1, ADRA1A, JAG1, AKT2, ALCAM, ALDH1A1, ALOX15, ANG, XIAP, APOE, ASCL1, BMPR2, BMX, BNIP3L, CAD, CAPN1, CASP8, ENTPD5, CDC6, CDH3, CFTR, CHEK1, CHI3L1, CHUK,
CCR5, CREB1, CRP, MAPK14, CST3, CTAG1B, CTNND1, CTNND2, CTSK, CX3CR1, CYP11A1, CYP24A1, DCX, DHCR24, DPP4, DSPP, DUSP3, E2F3, EDN1, EDNRA, ELK4, EPO, ERCC1, ESRRA, F3,
VEGFD, FOXM1, FN1, FYN, GFI1, GHRH, GHRHR, GLB1, GLI2, GPD2, GRP, GSK3A, HDAC1, HIP1, HMGB1, FOXA2, HNRNPA1, HOXC8, HSPD1, HYAL1, IFI27, IL13, INSR, ITGA5, KDR,
TACSTD2, SMAD3, MAK, MCAM, MCM7, MEIS1, MEIS2, MST1, MST1R, MYO6, DRG1, NTF4, NTS, NTSR1, PA2G4, PAK1, PCNA, SERPINA1, PLA2G1B, PLA2G2A, PMS2, PRKCA, PRKCD, PSMD9, PTPN1,
RAD9A, RAF1, RBL1, RBL2, RPS6KB1, S100P, SCN9A, CCL5, CXCL5, SDC1, SET, SPARC, SREBF1, SRF, SSTR1, SSTR2, SSTR4, ADAM17, TCF7L2, ZEB1, TEK, TIMP2, TP53BP1, TSPY1, TXN,
UCP2, ZFP36, DYNLL1, TNFRSF10C, NR1I2, CCNA1, F2RL3, SOCS3, AIFM1, LPAR2, REPS2, ABCG2, ITM2B, ADAMTS1, SPRY2, ZNRD2, DCTN6, KDM5B, HPSE, DKK1, PHLPP1, HEY1, TNFAIP8, GLCE, NOX1,
DKK3, SLCO1B3, PYCARD, CD274, TMED7, NDUFA13, ING4, ERGIC2, TRPV6, TDRD1, NANOG, SOX7, REG4, WNT3A, OR51E1, SLC5A8, CRTC2, TICAM2, NANOGP8, MIR182, MIR212, MIR375, MIR146B, TBC1D3, MIR888,
CD24, TMED7-TICAM2, H3P23, H3P10, A2M, ACAT1, ACAT2, ACTB, ACVR2A, ADAM10, ADCYAP1R1, ADRA2B, GRK2, GRK3, ALB, ALPL, AMBP, AMD1, AMH, BIN1, AIRE, BIRC3, APOD, AQP3, AREG,
RHOB, RHOC, RND3, ARNT, ARRB2, STS, ASAH1, SERPINC1, AVPR2, BAG1, BCL2A1, BDNF, CEACAM1, CXCR5, BRS3, BTK, TSPO, CA9, CALCR, CALM1, CALM2, CALM3, CAMP, CAPZB, CASP3,
CASR, CBL, CCNB1, CCND3, CD14, CD40, CD59, CD68, CD74, CDC25A, CDC25B, CDC25C, CDH2, CDH11, CDK4, CDK5, CDK6, CDK9, CEBPB, CEBPD, CGA, RCBTB2, CHIT1, CHKA, CKS1B,
CKS2, CLPTM1, CCR1, CCR6, CNR1, CNR2, COL11A2, MAP3K8, CREM, CRHR2, CRK, CSF1, CSF1R, CSK, CTAA1, CTLA4, CTRL, CYBB, CYLD, CYP2B6, DAB2, CD55, DAXX, DCC, DCN,
DDC, AKR1C1, DDX5, DLX1, DLX4, SARDH, TRDMT1, DNMT3A, DPYD, HBEGF, DVL1, DVL2, TYMP, ECM1, EDNRB, EGR3, EPHA2, ELANE, SERPINB1, ELF3, ELK1, EP300, DMTN, EPHA3, EPHA7,
EPOR, ERBB4, ERCC5, ESRRB, ETV2, F2RL2, FABP5, ACSL3, FDFT1, FER, FGD1, FGF7, FGF9, FGF13, FGFR1, FGG, FKBP4, FKBP5, FLI1, FLNA, FLNB, FLT1, FOS, FTH1, FUT4,
FUT5, GAPDH, GART, GATA3, GC, GHSR, GJB2, GLI1, GLI3, GLO1, GNA12, GNAS, GNRH2, GNRHR, NPBWR1, CXCR3, GPR42, GPX1, GRN, CXCL1, HAGH, HBA1, HDAC2, HIVEP1, HLA-A,
HLA-DRB1, HMMR, NR4A1, HNRNPA2B1, HNRNPK, HNRNPL, HOXA7, HOXA9, HOXA10, HOXC@, HOXC6, HOXD10, HES1, HSPA4, IBSP, ID2, IFI16, IFNA1, IFNA13, IFNB1, IGF1R, IGFBP1, IGFBP5, CCN1, IGHG3,
IKBKB, IL1A, IL2RA, IL3, IL6R, IL11RA, IL13RA2, IL17A, ILK, CXCL10, PDX1, ISG20, ITGA2, ITGA7, ITGB4, JUND, KCNMA1, KNG1, KIF22, KPNB1, KRT7, KRT13, KRT14, LAMA5, LAMB1,
LAMP2, LCN2, LDLR, LEPR, LGALS1, LHB, LIG4, LNPEP, LOX, LOXL2, CYP4F3, SMAD1, SMAD7, MAGEA1, MAGEA3, MAGEA4, MAGEA11, MAL, MAOA, MAP6, MBL2, MBP, MECP2, MEN1, MGAT5,
KITLG, MGMT, MITF, MMP11, MMP12, MMP16, MRC1, ABCC1, MT3, NUDT1, MUC2, MUC5AC, MUC6, MUTYH, GADD45B, MYH11, NAB2, NEDD4, NEK1, NF2, NFATC3, NFKB2, NOS2, PNP, NPPC,
NPY1R, NRAS, NT5E, NTF3, NTRK1, OPRD1, OSM, P4HA1, PEBP1, PAEP, PAK2, PAX2, PBX1, PCBP1, PCBP2, PCK2, CDK16, PDGFRA, PECAM1, PEG3, PGF, PGR, SERPINB6, SERPINE2, PITX1,
PITX2, PKD3, PKP1, PLG, FXYD3, PLXNA1, POU2F1, POU3F2, POU4F1, PPP2CB, PPP2R2C, PTPA, PPP3CC, PRG2, PRKACA, PRKCE, PKN1, MAP2K5, PRSS1, PRSS2, PRSS3, KLK10, PSMA7, PSMD10, PTCH1,
PTGDS, PTGER2, PTGER4, PTMA, PTPN6, PTPN12, PTX3, PURA, PVT1, PXN, RAD51, RAP2A, RARA, RASA1, RBBP8, RELA, RELB, RET, RGS2, RHEB, RLN1, RING1, ABCE1, ROCK1, RPL19,
RPS2, RPS6, RPS6KA3, RPS7, RPS27A, RXRB, S100A9, SATB1, CCL16, CCL18, CXCL6, SFRP1, SFRP4, SGTA, SHH, SLC2A1, SLC5A2, SLC22A1, SMARCA2, SMARCC1, SIGLEC1, SOD1, SOX5, SP1, SPINT1,
SRC, SREBF2, SSTR3, STAT1, STAT6, SUV39H1, SYT1, TAGLN, TBXA2R, ELOC, TEAD1, TMBIM6, TFAP2A, TGFB1I1, TGFB2, TGFBI, TGM4, TGFBR3, THY1, TIAM1, TIMP1, TLE3, SEC62, TLR3, TNFAIP3,
TNFAIP6, TOP1, TP73, TPM3, CRISP2, NR2C1, TRPM2, TRPS1, TTF1, TYK2, TYRP1, SUMO1, UGT8, VIPR1, WNT1, WNT11, YY1, YWHAZ, ZAP70, MZF1, ZNF185, SLC30A4, GHS, HMGA2, GPR68,
SLC7A5, ELL, SMC1A, KDM5D, H3-4, ACOX3, PLA2G6, PLA2G10, NR0B2, RECK, PPFIA2, BHLHE40, RUVBL1, DGAT1, RIPK1, HRK, ADAM15, CD164, TNFRSF11A, TNFRSF10D, INPP4B, NRP2, SOCS2, PROM1, CDK5R1,
ASAP2, SYNJ2, CACNA1H, BTRC, MAP3K14, BAZ1B, USP2, LATS1, EBAG9, MYOM2, HACD1, NOG, MAPKAPK2, KLF4, SLIT2, ITGBL1, LONP1, ZFYVE9, PPT2, LPXN, ROCK2, MAPK8IP1, TBPL1, CXCL14, CREB5,
RNF14, NCOR2, MICAL2, ESPL1, HDAC9, RASSF2, MAGI2, AKT3, ABI1, CHAF1A, DNM1L, NR1H3, HIPK3, TNK2, TOPORS, TRIB1, IRX5, TUBB3, WFDC2, FST, NXF1, CAP1, CREB3, CARM1, APPBP2,
KAT5, HTATIP2, CXCL13, SORBS1, PRPF8, PAICS, TRIM16, TXNIP, KHDRBS1, GNA13, NUDC, NES, CYSLTR1, CCR9, ALDH1L1, SRCAP, RUVBL2, LILRB1, SMR3B, PPARGC1A, JTB, GADD45G, GPR75, GLIPR1, TMSB15A,
PIM2, ADAMTS5, CDC37, PTP4A3, WIF1, TREX2, COPE, CRIPTOP6, ZNF652, ZHX2, ARSG, MMRN1, PLA2R1, ELL2, KDM1A, PDZD2, KDM4C, KDM6B, EPB41L3, TBC1D9, WWC1, NCAPD3, CRTC1, SIRT3, SCRIB,
LPAR3, TRIM29, CADM1, TMEM245, RASGRP3, RCHY1, NELFB, SH2B1, HINFP, GPSM1, TES, NUPR1, LATS2, RGS17, SNORD50A, HBP1, PELP1, TSPAN13, FOXP1, B3GAT1, NAAA, PDCD4, LSM1, TRIB2, MRPS18B,
ATAD2, UHRF1, SENP1, STRN4, UBIAD1, OBP2A, ASAP1, SOST, PAM16, ADIPOR1, SH3GLB1, EGFL7, PIPOX, SLC15A3, TLR8, TRPV2, SCARA3, DCDC2, SIRT6, AZIN1, MED15, KLF13, GHRL, STK26, FAM3B,
TLR9, DPM3, DGCR8, SMOX, DDIT4, OTUD4, XAF1, TRIM68, SHQ1, TRIM36, KLK15, SUPT20H, KDM4D, UBAP2, MMP26, AKIP1, SH3GLB2, SLC12A9, ADAMTS9, ACKR3, CD177, RTN4, ZNFX1, SENP7, MAVS,
GPR158, WDR19, WFDC1, CXCL16, HPSE2, PCGEM1, ERVK-6, VSIR, HHIP, CSMD1, GORASP1, SMYD3, CDCP1, INTS3, WNK1, VKORC1, FSD1, SLC52A2, ADIPOR2, SRD5A3, RIOX1, EPHX3, GRHL2, PDGFD, TSGA10,
COL18A1, NIPA2, DIAPH3, SPRY4, MED25, FSD1L, BRIP1, TMPRSS13, VMA22, PROK1, LZTS2, SRRM4, DGAT2, SPZ1, TSPYL5, LMLN, TGIF2LX, GADD45GIP1, ANKRD30A, MTDH, GLYATL1, SCGB3A1, IGSF8, AZIN2, MYSM1,
GNRHR2, WDFY2, AGAP2, DCD, TWIST2, MORN4, OSR1, EMB, PPARGC1B, CKS1BP7, DEFB104A, ZBTB46, PWAR1, NRG4, PLB1, KLB, SLC2A12, TMPRSS6, OXER1, DACT2, TMEM64, ADAMTS15, CADM4, PRSS55, SLC36A1,
FOLH1B, SPATA19, ALKBH3, PI16, NAALADL2, IFNL3, KCNRG, HMGN2P46, INTS6P1, GADL1, PWAR4, RGSL1, PRSS41, KIF7, RASL11A, SERPINA13P, ANXA2R, LINC01194, MIRLET7A1, MIR106B, MIR122, MIR126, MIR145, MIR146A, MIR16-1,
MIR17, MIR191, MIR199A1, MIR199A2, MIR200B, MIR203A, MIR204, MIR222, MIR224, MIR29B1, MIR29B2, MIR33A, MIR34A, TBC1D3B, TBC1D3C, MIR384, MIR424, PCOTH, MIR486-1, MIR652, TSPY3, MIR940, SOD2-OT1, TSPY10, MIR1301,
MIR1908, MICA, PPT2-EGFL8, MSH4, ARLNC1, TBC1D3G, IFNL4, LOC102724562, PCAT29, PCSEAT, PSLNR, ERVK-32, DERPC

Disease: Prostatic Neoplasms
UMLS: C0033578
